Organism: Homo sapiens
Source: Harmonizome dataset Pathway Commons Protein-Protein Interactions
Set type: interacting protein
Association: protein-protein associations from low-throughput or high-throughput protein-protein interaction data
Measurement: association by data aggregation

Genes (124):
- ARK2N (arkadia (RNF111) N-terminal like PKA signaling regulator 2N)
- AUTS2 (activator of transcription and developmental regulator AUTS2)
- BCAS2 (BCAS2 pre-mRNA processing factor)
- BCR (BCR activator of RhoGEF and GTPase)
- BRD2 (bromodomain containing 2)
- CCDC59 (coiled-coil domain containing 59)
- CCNL1 (cyclin L1)
- CCNL2 (cyclin L2)
- CDC5L (cell division cycle 5 like)
- CDK11A (cyclin dependent kinase 11A)
- CDK11B (cyclin dependent kinase 11B)
- COIL (coilin)
- CSNK2A1 (casein kinase 2 alpha 1)
- CSNK2A2 (casein kinase 2 alpha 2)
- CSNK2B (casein kinase 2 beta)
- DCAF7 (DDB1 and CUL4 associated factor 7)
- DCTN1 (dynactin subunit 1)
- DDB1 (damage specific DNA binding protein 1)
- DDX1 (DEAD-box helicase 1)
- DEK (DEK proto-oncogene)
- DHX8 (DEAH-box helicase 8)
- DYNC1H1 (dynein cytoplasmic 1 heavy chain 1)
- EFCAB14 (EF-hand calcium binding domain 14)
- EIF3B (eukaryotic translation initiation factor 3 subunit B)
- EIF3J (eukaryotic translation initiation factor 3 subunit J)
- EWSR1 (EWS RNA binding protein 1)
- FBRS (fibrosin)
- FBRSL1 (fibrosin like 1)
- FHL2 (four and a half LIM domains 2)
- FLNC (filamin C)
- FRA10AC1 (FRA10A associated CGG repeat 1)
- FUS (FUS DNA/RNA binding protein)
- GPATCH2 (G-patch domain containing 2)
- GPC4 (glypican 4)
- GSK3B (glycogen synthase kinase 3 beta)
- GTPBP4 (GTP binding protein 4)
- H2AB1 (H2A.B variant histone 1)
- H2AC14 (H2A clustered histone 14)
- H2AC19 (H2A clustered histone 19)
- H2AC20 (H2A clustered histone 20)
- H2AC4 (H2A clustered histone 4)
- H2AC6 (H2A clustered histone 6)
- H2AC7 (H2A clustered histone 7)
- H2AX (H2A.X variant histone)
- H2AZ1 (H2A.Z variant histone 1)
- H2BC1 (H2B clustered histone 1)
- H2BC11 (H2B clustered histone 11)
- H2BC12 (H2B clustered histone 12)
- H2BC12L (H2B clustered histone 12 like)
- H2BC13 (H2B clustered histone 13)
- H2BC14 (H2B clustered histone 14)
- H2BC15 (H2B clustered histone 15)
- H2BC17 (H2B clustered histone 17)
- H2BC21 (H2B clustered histone 21)
- H2BC26 (H2B clustered histone 26)
- H2BC3 (H2B clustered histone 3)
- H2BC5 (H2B clustered histone 5)
- H2BC7 (H2B clustered histone 7)
- H2BC9 (H2B clustered histone 9)
- H3-3A (H3.3 histone A)
- H3C15 (H3 clustered histone 15)
- H3C2 (H3 clustered histone 2)
- H4C6 (H4 clustered histone 6)
- HADHA (hydroxyacyl-CoA dehydrogenase trifunctional multienzyme complex subunit alpha)
- HADHB (hydroxyacyl-CoA dehydrogenase trifunctional multienzyme complex subunit beta)
- HAGHL (hydroxyacylglutathione hydrolase like)
- HIRIP3 (HIRA interacting protein 3)
- HNF4A (hepatocyte nuclear factor 4 alpha)
- HSPD1 (heat shock protein family D (Hsp60) member 1)
- KMT2A (lysine methyltransferase 2A)
- LMNA (lamin A/C)
- MEPCE (methylphosphate capping enzyme)
- MLX (MAX dimerization protein MLX)
- MYC (MYC proto-oncogene, bHLH transcription factor)
- NKAP (NFKB activating protein)
- NKAPD1 (NKAP domain containing 1)
- NOLC1 (nucleolar and coiled-body phosphoprotein 1)
- NRP1 (neuropilin 1)
- PCGF3 (polycomb group ring finger 3)
- PCGF5 (polycomb group ring finger 5)
- PIP4K2A (phosphatidylinositol-5-phosphate 4-kinase type 2 alpha)
- PIP4K2B (phosphatidylinositol-5-phosphate 4-kinase type 2 beta)
- PIP4K2C (phosphatidylinositol-5-phosphate 4-kinase type 2 gamma)
- PLRG1 (pleiotropic regulator 1)
- PNN (pinin, desmosome associated protein)
- PRMT1 (protein arginine methyltransferase 1)
- PRPF19 (pre-mRNA processing factor 19)
- PRRC2C (proline rich coiled-coil 2C)
- PUF60 (poly(U) binding splicing factor 60)
- RBM17 (RNA binding motif protein 17)
- RBM39 (RNA binding motif protein 39)
- RING1 (ring finger protein 1)
- RNF111 (ring finger protein 111)
- RNF2 (ring finger protein 2)
- RPS6KA6 (ribosomal protein S6 kinase A6)
- RRP1B (ribosomal RNA processing 1B)
- RYBP (RING1 and YY1 binding protein)
- SAP18 (Sin3A associated protein 18)
- SAP30 (Sin3A associated protein 30)
- SDAD1 (SDA1 domain containing 1)
- SDC2 (syndecan 2)
- SF3A2 (splicing factor 3a subunit 2)
- SNCA (synuclein alpha)
- SQSTM1 (sequestosome 1)
- SRRM1 (serine and arginine repetitive matrix 1)
- SUMO2 (small ubiquitin like modifier 2)
- SUPT5H (SPT5 homolog, DSIF elongation factor subunit)
- TAF1 (TATA-box binding protein associated factor 1)
- TAF15 (TATA-box binding protein associated factor 15)
- TCOF1 (treacle ribosome biogenesis factor 1)
- TERF1 (telomeric repeat binding factor 1)
- TERF2 (telomeric repeat binding factor 2)
- THOC1 (THO complex subunit 1)
- THRAP3 (thyroid hormone receptor associated protein 3)
- U2AF2 (U2 small nuclear RNA auxiliary factor 2)
- UBC (ubiquitin C)
- WDR5 (WD repeat domain 5)
- WDR77 (WD repeat domain 77)
- WDR83 (WD repeat domain 83)
- YAF2 (YY1 associated factor 2)
- ZC3H18 (zinc finger CCCH-type containing 18)
- ZNF212 (zinc finger protein 212)
- ZNF408 (zinc finger protein 408)
- ZNF687 (zinc finger protein 687)

Gene set: SAP30BP
SAP30 binding protein.  (NCBI Entrez Gene Database, 29115)
Link: http://www.ncbi.nlm.nih.gov/gene/29115
